JHH5
Homo sapiens, Harmonizome dataset CCLE Cell Line Gene Mutation Profiles

cell line derived from liver (Cancer Cell Line Encyclopedia)

Set type: cell line
Association: gene-cell line associations by mutation of gene in cell line
Measurement: gene mutation by hybrid capture sequencing

Genes (139):
PGGT1B, SPTAN1, ITPR2, MINK1, RPTOR, PER1, STK25, ADAM28, MYH10, RPS6KA5, IL18BP, DACH1, MAML2, GUCY2C, CACNB2, EPHA4, MAP2K1, HIF1A, ALPK1, HSP90B1, LEMD1, KIT, PDE4DIP, NCAM1, ABL2,
CHRNA5, FURIN, HRAS, MAP3K4, ILK, EIF3A, TP53, LRP1B, NFKBIA, PMS1, EPHA6, TACC3, NPM1, MYLK, MYH11, MAPK10, TTN, MMP20, CNTN5, ROS1, ITGB1, ADAM18, CHD9, AKAP4, GRIA3,
DFFB, NOS3, TEC, TOPBP1, MSI2, STK31, PIK3C2A, PDK4, CIC, CEP43, SOX2, VEGFC, TRIM33, ALS2, TSSK4, NEK3, NR1H2, MAP3K14, FOXP1, ITIH6, TAOK3, MAP3K1, BIRC6, TP63, CSF3R,
NUDT11, PGR, NPR1, EPS15, CDC7, ATM, EGF, ERBB3, MAPK14, TBX22, RECQL4, STAT5A, PRKCQ, FANCG, GNAS, PRKDC, MAP4K3, CLTCL1, AXIN1, PRKD3, DCLK2, F8, CD40, CDK11B, AURKC,
RAPGEF2, FGFR3, EXT2, KLK7, LRP1, ERBB2, ATG9B, DCLK1, UNC79, ERLIN2, COL14A1, PIK3C2G, SUZ12, MECOM, TMEM123, PLCG1, GPR87, NPAT, ADCK1, BCL3, STRADA, ZMYND10, GOLGA5, FANCF, EXT1,
EP300, PAX3, MARK4, HDAC1, TLK1, PXN, FN1, INPP5D, MAML3, RPS6KB1, STAT1, HNF1A, CYP1A2, ATP10A
